Organism: Homo sapiens
Source: Harmonizome dataset GeneSigDB Published Gene Signatures
Set type: PubMedID
Association: gene-PubMedID associations by PubMedID of publication reporting gene signature
Measurement: association by data aggregation

Genes (11):
- ATF4 (activating transcription factor 4)
- CCR1 (C-C motif chemokine receptor 1)
- CDH11 (cadherin 11)
- EDN1 (endothelin 1)
- EGR3 (early growth response 3)
- IL2RB (interleukin 2 receptor subunit beta)
- LAMA5 (laminin subunit alpha 5)
- PCCA (propionyl-CoA carboxylase subunit alpha)
- PFKM (phosphofructokinase, muscle)
- PIM1 (Pim-1 proto-oncogene, serine/threonine kinase)
- PPIG (peptidylprolyl isomerase G)

Gene list: 15846300-Table3
Study: PMID:15846300
Link: http://genesigdb.org/genesigdb/signaturedetail.jsp?signatureId=15846300-Table3
